Organism: Homo sapiens
Source: Enrichr library Rummagene kinases
Set type: gene sets mined from supplementary tables of open-access papers
Resource: https://rummagene.com/

Genes (684):
GOLGB1, RGS16, CAVIN2, COXFA4, PTPN12, YPEL2, ADAMTS4, PPP1R15A, RPL36AL, DDX3X, CLDN5, ZFAND5, CTSH, UBC, ITGA6, GADD45B, PROX1, RPL18A, RHOU, JAG1, TSC22D1, ITM2A, VASP, UACA, PSMB9,
TMEM205, VWF, ICAM2, UBE2D3, GBP1, PCF11, AKR1C3, EGR2, DDX3Y, MT-ATP6, LCN6, CREB5, RPL30, GADD45A, SLC3A2, VSIR, RPS12, LPL, FAM167B, GIMAP6, VAMP2, IRAK3, HNRNPCL4, BPTF, MT-ND4L,
IRF2BPL, HLA-DRB4, NACA, SRSF10, DNASE1L3, GBP2, MZT2A, RPL27A, RPS27A, CWC25, LMCD1, HS3ST1, TPM4, ZC3H12A, HLA-DRB1, EGLN3, PLCB4, NAMPT, TXN, MT-ND3, INSIG1, PLEKHG1, SPAG9, EFEMP1, MT-ND2,
KLF7, NUFIP2, MRTFB, ETS1, B2M, WFS1, UTRN, SPTY2D1, COTL1, GIMAP7, GSDMD, NPC2, FIS1, RRAGC, TAF7, SLC12A2, UGCG, RND1, SLC25A25, RNF19A, RBBP6, TOPORS, VAMP5, CCN2, HEBP1,
LRATD1, DDX5, KDM6B, HSP90AA4P, HMGN2, FAM110D, NECTIN2, CD200, TPM2, B3GNT5, SEC11A, CYCS, MYLK, MTRF1L, IGFBP7, H1-10, RAMP2, PDLIM2, ARGLU1, ZNF791, EFNA1, CDC42EP4, TAMALIN, SLC2A3, FILIP1L,
GLUL, COL18A1, HLA-DQA1, RPL3, TPT1P8, HSP90AB3P, CRIM1, BMP4, CSRP2, TNFRSF10D, KIF5B, NFATC1, JDP2, INHBB, RPS26P11, BST2, RPL27, GJA1, MSX1, TNFRSF10A, CEMIP2, SELENOH, EIF3G, PACSIN2, LAMB1,
TPM3, SPOCK1, ABCB1, SRSF5, SELENOW, IGF1, ATRX, TPST2, ARID4B, RYBP, TSHZ2, PNRC2, PARK7, SLC1A5, IRF1, LUZP1, DDIT4, FMO2, PTGDS, MAT2A, SKIL, HLA-DRB5, ARPC5L, PDK4, GSN,
RERGL, DNAJA1, MYH11, NRARP, INPP1, CDC42BPA, ACKR3, ZFP36L1, TRA2B, RASA4B, PLAAT3, HSPA1B, CFL1, CD55, YWHAH, TUSC1, PCM1, RB1CC1, HNRNPA0, TPM1, FAM133B, BBLN, CCL2, DIS3, CEBPD,
SEC14L1, APOLD1, CDC37, EHD4, ACBD3, NXT1, RORB, TOMM7, RBM39, TSSC4, C2CD4B, KIT, IGFBP3, BZW1, CCDC3, H3-3A, SYNM, TMEM98, NDRG1, SPNS2, RPL36A, IGFBP4, RPS26, SBDS, HBEGF,
HNRNPC, TUBB4B, H2AX, ARL5B, INMT, TUBB6, ID1, PELI1, JUND, AKR1C2, MT2A, PNP, STXBP6, GIMAP4, SNCA, RPS9, UXT, ANXA1, ATP2B1, SLC2A14, SELENOK, TSPYL2, MX1, ITPKC, AMD1,
YWHAZ, TPT1, TNFRSF10C, ZNFX1, CDC42EP2, RHOB, VEZF1, PLN, BTG2, NUAK1, ANXA2, RAB21, FOSB, PFDN5, REXO2, MAFB, ATP1A1, PLK3, RUNDC3B, LGALSL, NOSTRIN, STOM, ATF3, NR4A1, PPFIBP1,
JUNB, CXCL12, CEBPZ, ID3, SSH1, MT-CO2, RBP1, MRPL51, NFKBIZ, COX17, HIC1, GUK1, FLRT2, MMRN1, RBMS3, UBE2J1, PIM1, AP1S2, DPH3, SCARA3, SOX17, KMT2E, NKTR, ARF6, CTTNBP2NL,
STC1, RPL11, ACTB, EIF2AK2, NPNT, KRAS, EIF4G2, AKR1C1, OLFM1, POLE4, REL, LGALS3, SOD2, NFKBIA, RPL15, NEDD9, SRRM2, ICAM1, ZFP36, THBD, TIPARP, RPS6, HLA-DRB3, RASA4, PXDC1,
MT-CYB, SERPINB1, MZT2B, RAPH1, RPS18, CDKN2D, AKAP9, COPRS, IFIT1, MX2, TIMP1, MT-CO1, LDLR, SMTN, ADAMTS9, NR4A2, FUS, MT-ND5, PLVAP, TIMP3, HBA2, CD83, MAP1LC3B2, LIFR, ARHGAP26,
BCLAF1, STX11, CDKN1A, HAPLN3, TUBA1C, KLF6, CLIC4, KLF13, KBTBD2, SYNCRIP, PRSS23, SPARC, PER2, CSNK1E, IFIT1B, RPL7A, COQ10B, SERTAD1, RASSF9, MINDY4, ACTN1, SNAI1, TSPAN5, ITGB1, ELOC,
BTG3, TRIB1, NFE2L2, KIAA0040, BCL6B, TLE4, PPP1CB, EGR3, MINDY2, DNTTIP2, RGCC, IMP3, DUSP5, COCH, RGS5, PRDX5, CALM1, FOSL2, HYAL2, CALCRL, GJA4, ZEB1, IRF7, CDC42SE1, LRRFIP1,
PTPN14, SON, ITGA9, RDX, IER2, VAPA, PELO, MAP1B, PLEKHO2, RAB5A, CERT1, ATP5MC3, SELE, SGK1, RPS19BP1, CCND1, ANXA2P2, VGLL4, RPLP1, DPH3P1, MEST, BAG3, RPS19, TNFRSF10B, NCOA7,
TPTEP2-CSNK1E, SRGN, TSC22D2, SFPQ, TIPE3, RPL23A, FOXO3, MEDAG, PALLD, ACTG1, DUSP2, FILIP1, MAP1LC3B, CSRNP1, ZBTB16, IGFBP5, HSP90AB1, ITPRID2, SERPINE1, RAB38, ENAH, RALGDS, SOX18, IFIT3, MYOC,
BAG5, TTN, ZBED6, FAM107A, HSPG2, LMO2, TAGLN, PPP1R12A, H3-5, MPZL2, NFKBID, MCL1, CREM, NFATC2, PIK3R3, MAP3K8, GUCY1A1, OAZ1, CAP1, PRRC2C, EMP1, BBX, SDCBP, IGFBP6, BHLHE40,
RPS24, ARRDC3, PLSCR4, LIMCH1, NET1, HRCT1, TSPO, PSME2, ENTPD1, TMEM70, HLA-DQA2, STAT3, CEBPB, DDX24, SOCS3, CRYAB, ZC3HAV1, HLA-DRA, RPS4X, HSPA8, STMN1, CD63, ST6GAL1, KLF4, NUCLEOLIN,
AFF4, KCTD12, AKAP12, DNAJB1, NASP, RBM25, THSD7A, CAV2, HBA1, MT-ND4, PER1, DDX21, INSR, YWHAQ, CRIP1, XAF1, PPP1R14A, KHDRBS1, NHERF2, BLCAP, TJP1, UPP1, PLPP1, KLF10, HHEX,
DLC1, ARID5A, HELZ2, MYL12B, MIDN, NNMT, MT1X, CCNL1, FOXP1, VPS37B, LSR, ID2, SOCS2, ITPRIP, ROBO4, EMP3, ACTG2, IFI27, MIDEAS, RTN4, GARRE1, PODXL, RPS2, ACTA2, ARL2,
CFD, IL33, FLT1, PHLDA1, S100A6, ISG15, ENG, IGF2, GPX4, LMNA, HPCAL1, HLA-DQB2, PMP22, FOSL1, CSNK1A1, RHOC, RPL29, HEG1, SNCG, BAIAP2, INHBA, MGP, PTGS2, PLAUR, ACKR4,
FAM133A, IER5, GPR146, HNRNPCL2, SMARCA5, GIMAP1, IRF9, TNFAIP3, TNFRSF12A, CDC42, TACC1, KLF9, GIMAP8, FRZB, EGR1, YBX3, CHSY1, ADAMTS1, PTMA, RPL32, CDH13, HBD, AKIRIN1, CHD1, HLA-DMA,
MT-ND1, ARHGDIB, GBP3, HLA-DQB1, GALNT1, SLK, RPS14, TNFSF10, DKK3, MT-CO3, TMSB4X, TUBA1A, PERP, IQGAP1, HSP90AA1, EIF1, RPL18, CTSC, CNN1, ARID5B, NES, MYL9, MAPK1IP1L, SORBS2, NOP53,
RPL19, MLF1, PDLIM5, STAB1, IGFBP2, THSD4, RPS3, HNRNPA2B1, EDF1, BCL3, FTL, SEMA6B, FKBP5, MYL12A, JMJD1C, EEF1B2, PLK2, CALD1, MYADM, NRP2, ODC1, NDUFB7, CASKIN2, IFI27L2, AKR1C4,
ABCG2, TGFBR2, PSMB3, CPE, HNRNPM, BRI3, EIF5, MAFF, SYNE1, GNAI3, PPP1R15B, NUPR1, HNRNPCL1, EIF1B, HBB, CST3, S100A13, HNRNPA3, DNAJB9, CFAP20, IFI44L, SPRY1, CCN1, IFI27L1, HNRNPU,
RPS27L, SERTAD3, CDC42EP3, NFIL3, CSF3, ELF1, AKAP13, ATP6V0E1, PTMS

Set: PMC9314400-41467 2022 31950 MOESM7 ESM.xlsx-EC non-DM DEGs-Unnamed 0 DMPK
Study: PMC9314400
